Organism: Danio rerio
Source: Alliance of Genome Resources disease annotations
Evidence codes: IEA electronic annotation

Associated genes (1):
- tmem43 (transmembrane protein 43): implicated via orthology, IEA based on TMEM43 (Hsa)

Disease: autosomal dominant auditory neuropathy 3
An autosomal dominant nonsyndromic deafness characterized by progressive hearing loss with inability to discriminate speech but preserved sensitivity to sound, preservation of outer hair cell function and abnormal or absent auditory brainstem responses and that has material basis in heterozygous mutation in the TMEM43 gene on chromosome 3p25.1.
Identifier: DOID:0112373
Synonyms: AUNA3
Parent terms: is a autosomal dominant nonsyndromic deafness; is a Auditory Neuropathy
